GO term: regulation of protein neddylation
Species: Homo sapiens
Database: Gene Ontology annotations
Description: Any process that modulates the frequency, rate or extent of protein neddylation.
Identifier: GO:2000434
Synonyms: regulation of RUB1-protein conjugation
Parent terms: is a regulation of protein modification by small protein conjugation or removal
Regulates: regulates protein neddylation
Child terms with annotated genes: negative regulation of protein neddylation (2); positive regulation of protein neddylation (5)
Aspect: biological process
Evidence codes: IEA electronic annotation; IMP mutant phenotype; NAS non-traceable author statement

Genes annotated directly (15):
- GPS1 (G protein pathway suppressor 1): involved in, NAS PMID:24421388
- EPAS1 (endothelial PAS domain protein 1): involved in, IMP PMID:23401859; IEA
- COPS4 (COP9 signalosome subunit 4): involved in, NAS PMID:24421388
- COPS2 (COP9 signalosome subunit 2): involved in, NAS PMID:24421388
- COPS6 (COP9 signalosome subunit 6): involved in, NAS PMID:24421388
- DCUN1D5 (defective in cullin neddylation 1 domain containing 5): involved in, IMP PMID:19617556
- COPS5 (COP9 signalosome subunit 5): involved in, NAS PMID:24421388
- COPS7B (COP9 signalosome subunit 7B): involved in, NAS PMID:24421388
- HIF1A (hypoxia inducible factor 1 subunit alpha): involved in, IMP PMID:23401859; IEA
- DCUN1D2 (defective in cullin neddylation 1 domain containing 2): involved in, IMP PMID:19617556
- COPS3 (COP9 signalosome subunit 3): involved in, NAS PMID:24421388
- COPS7A (COP9 signalosome subunit 7A): involved in, NAS PMID:24421388
- DCUN1D3 (defective in cullin neddylation 1 domain containing 3): involved in, IMP PMID:19617556
- DCUN1D1 (defective in cullin neddylation 1 domain containing 1): involved in, IMP PMID:19617556; IMP PMID:23401859
- COPS8 (COP9 signalosome subunit 8): involved in, NAS PMID:24421388

Complexes and other annotated entities (2):
- COP9 signalosome variant 1: involved in, NAS PMID:24421388
- COP9 signalosome variant 2: involved in, NAS PMID:24421388

Further genes annotated to more specific terms (2):
- COPS9 (COP9 signalosome subunit 9)
- DCUN1D4 (defective in cullin neddylation 1 domain containing 4)
